Relations of Homo sapiens WDFY2 in MSigDB transcription factor motif sets, through Pathway Commons

WDFY2 has its expression controlled by GTF2A1; GTF2A2; NRF1; SP1.